Organism: Homo sapiens
Source: Harmonizome dataset GO Biological Process Annotations 2015
Set type: biological process

Genes (19):
- MAS1 (MAS1 proto-oncogene, G protein-coupled receptor)
- CHI3L1 (chitinase 3 like 1)
- IKBKG (inhibitor of nuclear factor kappa B kinase regulatory subunit gamma)
- TRAF2 (TNF receptor associated factor 2)
- TRAF6 (TNF receptor associated factor 6)
- CARD10 (caspase recruitment domain family member 10)
- TNFRSF10B (TNF receptor superfamily member 10b)
- TRAF4 (TNF receptor associated factor 4)
- TLR3 (toll like receptor 3)
- TNFSF15 (TNF superfamily member 15)
- MALT1 (MALT1 paracaspase)
- IRAK1 (interleukin 1 receptor associated kinase 1)
- COPS8 (COP9 signalosome subunit 8)
- TLR6 (toll like receptor 6)
- MAP3K7 (mitogen-activated protein kinase kinase kinase 7)
- ZFP91 (ZFP91 zinc finger protein, atypical E3 ubiquitin ligase)
- TNFRSF10A (TNF receptor superfamily member 10a)
- AGT (angiotensinogen)
- CARD14 (caspase recruitment domain family member 14)

Gene set: activation of nf-kappab-inducing kinase activity
The stimulation of the activity of NF-kappaB-inducing kinase through phosphorylation at specific residues. (Gene Ontology, GO_0007250)
Link: http://amigo.geneontology.org/amigo/term/GO:0007250
